GPI-linked ephrin receptor activity
Danio rerio, Gene Ontology annotations

Combining with a GPI-anchored ephrin to initiate a change in cell activity.

Identifier: GO:0005004
Synonyms: GPI-linked Eph receptor activity
Parent terms: is a ephrin receptor activity
Aspect: molecular function
Evidence codes: ISS sequence or structural similarity

Genes annotated directly (1):
- ek1 (eph-like kinase 1): enables, ISS
